Organism: Danio rerio
Source: Alliance of Genome Resources disease annotations
Evidence codes: IEA electronic annotation

Associated genes (2):
- tnika (TRAF2 and NCK interacting kinase a): implicated via orthology, IEA based on TNIK (Hsa)
- tnikb (TRAF2 and NCK interacting kinase b): implicated via orthology, IEA based on TNIK (Hsa)

Disease: autosomal recessive intellectual developmental disorder 54
An autosomal recessive intellectual developmental disorder that has material basis in homozygous mutation in the TNIK gene on chromosome 3q26.
Identifier: DOID:0081216
Synonyms: intellectual developmental disorder 54; INTELLECTUAL DISABILITY, AUTOSOMAL RECESSIVE 54; Mental Retardation, Autosomal Recessive 54; MRT54; TNIK-RELATED CONDITION; TNK1-RELATED CONDITION
Parent terms: is a autosomal recessive intellectual developmental disorder
